# kininogen binding (GO:0030984)

Organism: Homo sapiens
Source: miEAA, GO Annotations indirect mature

microRNAs (10):
- hsa-miR-193a-3p
- hsa-miR-193b-3p
- hsa-miR-301a-3p
- hsa-miR-30a-3p
- hsa-miR-30b-5p
- hsa-miR-30c-5p
- hsa-miR-375-3p
- hsa-miR-378a-5p
- hsa-miR-484
- hsa-miR-93-3p
